Organism: Homo sapiens
Source: Harmonizome dataset DisGeNET Gene-Disease Associations
Set type: disease
Association: gene-disease associations curated from genetic association studies
Measurement: genetic association by data aggregation from genome-wide association and other genetic association studies

Genes (20):
- SGCA (sarcoglycan alpha)
- LMNA (lamin A/C)
- MMP14 (matrix metallopeptidase 14)
- SGCB (sarcoglycan beta)
- MMP9 (matrix metallopeptidase 9)
- FKTN (fukutin)
- EMD (emerin)
- BGN (biglycan)
- CAPN3 (calpain 3)
- TCAP (titin-cap)
- SGCG (sarcoglycan gamma)
- DYSF (dysferlin)
- ANO5 (anoctamin 5)
- DMD (dystrophin)
- DAG1 (dystroglycan 1)
- P2RX7 (purinergic receptor P2X 7)
- SGCD (sarcoglycan delta)
- LAMA2 (laminin subunit alpha 2)
- FKRP (fukutin related protein)
- MMP2 (matrix metallopeptidase 2)

Set: Sarcoglycanopathies
Link: https://www.disgenet.org/browser/0/1/0/C2936331
